Organism: Homo sapiens
Source: Probes & Drugs

Targets (27):
- BACE1 (beta-secretase 1): biochemical pActivity 4.44
- CACNA1A (calcium voltage-gated channel subunit alpha1 A): blocker; drug target
- CACNA1B (calcium voltage-gated channel subunit alpha1 B): blocker; drug target
- CACNA1C (calcium voltage-gated channel subunit alpha1 C): blocker; drug target
- CACNA1D (calcium voltage-gated channel subunit alpha1 D): blocker; drug target
- CACNA1E (calcium voltage-gated channel subunit alpha1 E): blocker; drug target
- CACNA1F (calcium voltage-gated channel subunit alpha1 F): blocker; drug target
- CACNA1G (calcium voltage-gated channel subunit alpha1 G): blocker; drug target
- CACNA1H (calcium voltage-gated channel subunit alpha1 H): blocker; drug target
- CACNA1I (calcium voltage-gated channel subunit alpha1 I): blocker; drug target
- CACNA1S (calcium voltage-gated channel subunit alpha1 S): blocker; drug target
- CACNA2D1 (calcium voltage-gated channel auxiliary subunit alpha2delta 1): blocker; drug target
- CACNA2D2 (calcium voltage-gated channel auxiliary subunit alpha2delta 2): blocker; drug target
- CACNA2D3 (calcium voltage-gated channel auxiliary subunit alpha2delta 3): blocker; drug target
- CACNA2D4 (calcium voltage-gated channel auxiliary subunit alpha2delta 4): blocker; drug target
- CACNB1 (calcium voltage-gated channel auxiliary subunit beta 1): blocker; drug target
- CACNB2 (calcium voltage-gated channel auxiliary subunit beta 2): blocker; drug target
- CACNB3 (calcium voltage-gated channel auxiliary subunit beta 3): blocker; drug target
- CACNB4 (calcium voltage-gated channel auxiliary subunit beta 4): blocker; drug target
- CACNG1 (calcium voltage-gated channel auxiliary subunit gamma 1): blocker; drug target
- CACNG2 (calcium voltage-gated channel auxiliary subunit gamma 2): blocker; drug target
- CACNG3 (calcium voltage-gated channel auxiliary subunit gamma 3): blocker; drug target
- CACNG4 (calcium voltage-gated channel auxiliary subunit gamma 4): blocker; drug target
- CACNG5 (calcium voltage-gated channel auxiliary subunit gamma 5): blocker; drug target
- CACNG6 (calcium voltage-gated channel auxiliary subunit gamma 6): blocker; drug target
- CACNG7 (calcium voltage-gated channel auxiliary subunit gamma 7): blocker; drug target
- CACNG8 (calcium voltage-gated channel auxiliary subunit gamma 8): blocker; drug target

Compound: PHLOROGLUCINOL
